# regulation of intermediate filament depolymerization

Organism: Dictyostelium discoideum
Source: Gene Ontology annotations
Aspect: biological process
Evidence codes: IMP mutant phenotype

Any process that modulates the frequency, rate or extent of the disassembly of intermediate filaments by the removal of monomers from a filament.

Genes annotated directly (1):
- cdk1 (CDC2 subfamily protein kinase): involved in, IMP (has input DDB_G0289429) PMID:22090348

Identifier: GO:0030842
Parent terms: is a regulation of intermediate filament polymerization or depolymerization; is a regulation of protein depolymerization
Regulates: regulates intermediate filament depolymerization
